Organism: Homo sapiens
Source: Rat Genome Database disease ontology annotations
Further genes annotated only to more specific terms: 1065
Evidence codes: IAGP association of genotype and phenotype; IEP expression pattern; IMP mutant phenotype; ISO sequence orthology; ISS sequence or structural similarity

Genes annotated directly (24):
- ACVR1B (activin A receptor type 1B): IAGP from ClinVar; IAGP from ClinVar PMID:25741868
- BRCA1 (BRCA1 DNA repair associated): IAGP from ClinVar PMID:25741868
- BRCA2 (BRCA2 DNA repair associated): IAGP from ClinVar; IAGP from ClinVar PMID:11039575
- BRIP1 (BRCA1 interacting DNA helicase 1): IAGP from ClinVar; IAGP from ClinVar PMID:16116423
- CDKN1A (cyclin dependent kinase inhibitor 1A): IEP PMID:9252195
- CDKN2A (cyclin dependent kinase inhibitor 2A): susceptibility, IAGP PMID:10922411
- CHD3 (chromodomain helicase DNA binding protein 3): disease progression, ISO PMID:21472101
- CHEK2 (checkpoint kinase 2): IAGP from ClinVar PMID:10617473
- ERCC4 (ERCC excision repair 4, endonuclease catalytic subunit): IAGP from ClinVar PMID:20221251
- FANCE (FA complementation group E): IAGP from ClinVar PMID:11001585
- FANCG (FA complementation group G): IAGP from ClinVar
- HNRNPA2B1 (heterogeneous nuclear ribonucleoprotein A2/B1): severity, ISO PMID:21472101
- KDR (kinase insert domain receptor): treatment, IMP PMID:17414626
- KRAS (KRas proto-oncogene, GTPase): IAGP from ClinVar PMID:11668624; IAGP from ClinVar PMID:16474404; IAGP from ClinVar PMID:25741868; 1 more
- MIR155 (microRNA 155): IEP PMID:28660759
- MTOR (mechanistic target of rapamycin kinase): treatment, ISO PMID:25425965
- MYC (MYC proto-oncogene, bHLH transcription factor): ISS from MouseDO
- POLD1 (DNA polymerase delta 1, catalytic subunit): IAGP from ClinVar
- RAF1 (Raf-1 proto-oncogene, serine/threonine kinase): ISO PMID:2278633
- RBBP8 (RB binding protein 8, endonuclease): IAGP from ClinVar PMID:28492532
- SMAD4 (SMAD family member 4): IAGP from ClinVar; IAGP from ClinVar PMID:10764709; IAGP from ClinVar PMID:25186627; 1 more
- STK11 (serine/threonine kinase 11): IAGP from ClinVar; IAGP from ClinVar PMID:15188174; IAGP from ClinVar PMID:19340305; 1 more
- TP53 (tumor protein p53): IAGP from ClinVar; IAGP from ClinVar PMID:10411893; IAGP from ClinVar PMID:11429705; 2 more
- TSC1 (TSC complex subunit 1): ISO PMID:25425965

Disease: pancreatic carcinoma
A pancreas cancer that derives from epithelial cells located in the exocrine pancreas.
Identifier: DOID:4905
Synonyms: carcinoma of pancreas; exocrine pancreas carcinoma; pancreatic acinar carcinoma
Parent terms: is a malignant exocrine pancreas neoplasm; is a carcinoma
Child terms with annotated genes: pancreatic ductal carcinoma (135); pancreatic adenocarcinoma (995); pancreatic solid pseudopapillary carcinoma (1)
